# NFE2L2 (NFE2 like bZIP transcription factor 2)

Organism: Homo sapiens
Source: ChEA3 tissue library, prostate
Content: genes co-expressed with the factor in samples of this tissue

Co-expressed genes (300):
TNFAIP3, TGIF1, KLF5, SERPINB8, SACK1B, TPM4, ARPC2, FLRT3, PMAIP1, KLF7, PELI1, ETS2, SNAI2, NFIL3, PRDM1, DST, ELK3, IL1RN, RND3, TANK, IFNGR1, MPZL2, B3GNT5, PNRC1, ACVR1,
FHL2, MAP1LC3B, STOM, CD55, FOXQ1, DSC3, ANXA1, DAPP1, CREB5, CD44, LIMA1, RNF217, CLDN1, KDSR, TIPARP, PLAUR, ZSWIM6, GPR87, LYST, GADD45A, NFKBIA, N4BP1, ITGB8, INPP1, STK24,
LGALS3, SLK, ARAP2, EDN1, KCTD9, MYO1B, OTUD4, SGMS2, SERTAD2, C3orf52, ELF1, RBMS1, PSTPIP2, TAB2, FAS, AKIRIN2, GAPDHP49, PITPNB, ECHDC1, HBEGF, WWC2, RPS2P44, GAREM1, GSDMC, SLC20A2,
LHFPL2, CAB39, PLEKHA1, FMNL2, CAV2, SOWAHC, KLF3, PDLIM4, ITGA2, EOGT, SNX9, PHLDB2, FGD6, ARHGAP21, SH3RF2, SERPINB2, ANXA3, CEACAM1, NFKB1, NIPAL4, SERPINB1, YPEL5, PPP4R4, SPART, IL13RA2,
ZNF655, TRAF3IP2, IFI16, SERPINB5, PTPN12, LURAP1L, BACH2, IFNE, RAB1A, DSE, CCNYL1, USP53, YWHAQP6, FRMD4B, NRG1, CPA6, CASP4, PKP2, CD59, STK17A, IRF2, CAST, UBE2D3, NCOA7, ANXA4,
VSNL1, RAB38, ANXA8, FGF2, RARS2, ANXA2, ITGA6, CLIP4, RUNX2, TP63, CYLD, KLF10, AC007041.2, TACSTD2, PTGS2, RASA2, FAM110C, IL7, SLC14A1, SMCO2, IER3, CERS3, ZNF165, RAD51AP2, ARSJ,
RCAN1, ATP5MC1P6, SESTD1, ANO6, S100A10, PGAP4, IFNGR2, SLC2A9, ABI1, ETV6, PITPNC1, NIPBL, ETS1, LPCAT2, DRC11, AHR, PPTC7, TPBG, SOX7, GALNT5, CXCL2, MACC1, SWAP70, HIVEP2, TNFRSF21,
SQOR, AVPI1, CXCL1, PYROXD1, KBTBD2, TNF, CLCF1, GCLM, SAT1, S100A11, KRT17, HRH1, LYLDT1, MAST4, BTG3, NLGN4Y, SMAD3, LYPD3, ADGRF4, TRAF1, KLF6, SGPP2, S100A14, IL20, CDH13,
SPRED2, INHBA, FOXO1, TMLHE, BMP2, RGS20, UGT1A5, ST6GALNAC2, RRAD, ATP10D, BHLHE40, HOXD11, KLF4, PHLDA1, MTUS1, HOXD10, ERAP1, TAF1B, CLIC6, RASSF9, GJB6, NMI, PHF11, SEPTIN10, RP11-638I2.10,
MAPK6P3, RAP1B, RHOQ, MMP28, NHS, PIBF1, GPX3, MOB3B, CXCL8, RGCC, CASP1, LPAR6, NCK1, DSP, CAPG, EGFR, CD40, MET, EREG, PLIN2, CDK6, UGCG, LACC1, BCL2L10, VWA5A,
MCC, DUOXA1, ANXA8L1, PPP1R14C, ADAMTS9, GRAMD2B, SLC9C1, GLIPR1, NTN4, IL1A, PALLD, MORC3, TGFBR1, NAV2, ITGB6, RAB32, IL36G, MTSS1, EPAS1, CLMB, MXD1, ATP2B4, AC013461.1, SLC31A2, RP11-640B6.1,
PDLIM1, CCL20, LRRC1, EXOC6B, ROCK2, LIPM, CTC-287O8.1, GCSAM, SPRY2, GCNT4, RPL36AP33, ARL4C, SGK1, RP3-389A20.5, CCSER2, RPL7P25, CYB5R2, KLK10, PPP1R15A, CSTA, KCTD1, PTPRK, HACD1, MALL, IL1R2
